Organism: Drosophila melanogaster
Source: FlyEnrichr library GO Biological Process GeneRIF
Set type: genes linked to the term through PubMed papers that mention both

Genes (24):
slmb Sik2 Skp2 htt Smurf Myc hpo Act42A Sik3 Slbp scw Clk dx Tak1 tim dpp heph hh N dap shrb puff Hrs fz

Gene list: negative regulation of protein processing (GO:0010955)
